Organism: Homo sapiens
Source: Harmonizome dataset GeneRIF Biological Term Annotations
Set type: biological term
Association: gene-biological term associations from literature-supported statements describing functions of genes
Measurement: association by literature curation

Genes (57):
- ACE (angiotensin I converting enzyme)
- ACE2 (angiotensin converting enzyme 2)
- ACTG2 (actin gamma 2, smooth muscle)
- ADAR (adenosine deaminase RNA specific)
- ADRA2B (adrenoceptor alpha 2B)
- ADRB1 (adrenoceptor beta 1)
- AGT (angiotensinogen)
- AGTR1 (angiotensin II receptor type 1)
- APOB (apolipoprotein B)
- AR (androgen receptor)
- BDKRB2 (bradykinin receptor B2)
- CASP8 (caspase 8)
- CD209 (CD209 molecule)
- CYP19A1 (cytochrome P450 family 19 subfamily A member 1)
- DBH (dopamine beta-hydroxylase)
- DHFR (dihydrofolate reductase)
- DRD2 (dopamine receptor D2)
- EGLN2 (egl-9 family hypoxia inducible factor 2)
- ENG (endoglin)
- F5 (coagulation factor V)
- GRIK4 (glutamate ionotropic receptor kainate type subunit 4)
- HCK (HCK proto-oncogene, Src family tyrosine kinase)
- HLA-C (major histocompatibility complex, class I, C)
- HLA-G (major histocompatibility complex, class I, G)
- IL1A (interleukin 1 alpha)
- IRF5 (interferon regulatory factor 5)
- IRGM (immunity related GTPase M)
- LRPAP1 (LDL receptor related protein associated protein 1)
- MIR122 (microRNA 122)
- MIR148A (microRNA 148a)
- MSH2 (mutS homolog 2)
- MSH3 (mutS homolog 3)
- MTHFR (methylenetetrahydrofolate reductase)
- NEK3 (NIMA related kinase 3)
- NFKB1 (nuclear factor kappa B subunit 1)
- NOD1 (nucleotide binding oligomerization domain containing 1)
- NQO2 (N-ribosyldihydronicotinamide:quinone dehydrogenase 2)
- PAH (phenylalanine hydroxylase)
- PDCD6IP (programmed cell death 6 interacting protein)
- PGC (progastricsin)
- PLAT (plasminogen activator, tissue type)
- PRDM2 (PR/SET domain 2)
- PRKN (parkin RBR E3 ubiquitin protein ligase)
- PRPF31 (pre-mRNA processing factor 31)
- PSMC4 (proteasome 26S subunit, ATPase 4)
- RGS2 (regulator of G protein signaling 2)
- RTN4 (reticulon 4)
- SERPINE1 (serpin family E member 1)
- SLC11A1 (solute carrier family 11 member 1)
- SLC26A3 (solute carrier family 26 member 3)
- SLC6A4 (solute carrier family 6 member 4)
- SPAST (spastin)
- TMEM121 (transmembrane protein 121)
- UCP2 (uncoupling protein 2)
- VEGFA (vascular endothelial growth factor A)
- VWF (von Willebrand factor)
- XPC (XPC complex subunit, DNA damage recognition and repair factor)

Gene set: insertiondeletion
